Disease: alkaptonuria
Species: Caenorhabditis elegans
Database: Alliance of Genome Resources disease annotations
Description: An amino acid metabolic disorder that involves phenylalanine and tyrosine metabolism with the accumulation of homogentisic acid, a toxic tyrosine byproduct.
Identifier: DOID:9270
Synonyms: AKU; Alcaptonuria; Alcaptonurias; HGD-RELATED CONDITION; homogentisate 1,2-dioxygenase deficiency; Homogentisic Acid Oxidase Deficiency
Parent terms: is a amino acid metabolic disorder
Evidence codes: IEA electronic annotation

Associated genes (1):
- hgo-1 (Homogentisate 1,2-dioxygenase): implicated via orthology, IEA based on HGD (Hsa), Hgd (Dme), Hgd (Mmu)
